motor learning
Sus scrofa, Gene Ontology annotations

Any process in which an organism acquires a novel neuromuscular action or movement as the result of experience.

Identifier: GO:0061743
Parent terms: is a learning
Aspect: biological process
Evidence codes: IEA electronic annotation

Genes annotated directly (2):
- EN1 (engrailed homeobox 1): involved in, IEA
- GPR88 (G protein-coupled receptor 88): involved in, IEA
